Set: Parabrachial nucleus, lateral division, central lateral part
Species: Mus musculus (genes given as human orthologs)
Database: Harmonizome dataset Allen Brain Atlas Adult Mouse Brain Tissue Gene Expression Profiles
Set type: tissue
Association: gene-tissue associations by differential expression of gene across tissues
Measurement: gene expression by in situ hybridization

High expression (355):
FEN1, ITGA8, H2BW2, IL12A, STBD1, ME1, PPEF1, CERS1, SPX, PEG3, HMGCLL1, S100A13, LILRB4, BTNL9, METTL16, CREBRF, SPAG11B, CRYGB, SPACA3, TRIM23, SLC7A7, GPATCH11, TUFT1, COXFA4L2, CYTH4,
TVP23A, AMIGO3, PHF1, KCNJ1, PRR14L, RPAIN, FIGNL1, WASHC4, TMEM117, EPB41L4A, PAX5, CTPS2, SMAD9, SCRT2, SIMC1, HPSE, TAMM41, GTPBP4, PLXNA1, FAABTP, CFDP1, S100A9, NHEJ1, CYSRT1, PPP2R2D,
SLC29A2, CIDEC, HNF4G, MYBPHL, MMP13, IRX4, VIRMA, PHF8, HNRNPR, SERF2, INSC, CCDC177, HOXA6, LRRC24, RPS4Y1, PRICKLE3, FGD1, EFNA2, DCAF15, TYSND1, RAC3, DTWD2, ADIPOR1, MSANTD1, EDEM3,
TESPA1, BTBD2, C5orf63, NSD2, LPCAT2, CTSE, FLII, SETD1A, TIMM9, RPGRIP1L, C19orf81, DNTTIP1, ALG5, LRRC10B, USP6NL, DRD5, TTC23L, ARHGAP15, SLC6A2, MYO1E, UGT1A6, LENG1, ZFP1, TMEM86B, LARP4B,
PIM2, DPM2, FNDC7, GJD3, TSEN15, LPCAT1, TACR2, NQO2, ZNF688, NME2, RAB5A, CARD19, FTO, HMCN1, RPS18, EIF1AX, DNAI2, SP1, ALG10, GLYR1, AIDA, IFT122, CXXC4, EPHB1, AKR1C3,
RUVBL2, DVL1, NFATC2, ENPP4, SYTL1, SNRPD1, BLOC1S5, DDX51, ZCCHC2, KDM6B, ACADL, WDFY2, SAFB2, NFKBIB, PLPP4, LPCAT3, RXYLT1, POLG2, PIGB, TBC1D5, MED21, USP9X, RPA2, CBX1, SH3TC1,
PLEKHA3, MAOA, ZNF592, CRYGN, PDRG1, RPS20, CDKL1, SS18L2, KLHL11, SH2D6, SIX6, TMEM116, KLK14, VSX1, ERICH6, KLHL14, GRP, SRP14, ORC4, PHLPP2, HDAC11, CCDC66, ZNF526, PTX3, SUN3,
FCHSD2, ZIK1, MRPL41, MINAR2, KLK10, HCFC1R1, C8A, RNF113A, TMEM60, PROP1, ZNF354B, HTRA2, NEUROD4, FYTTD1, ARRB2, STAG2, GDPD1, GPC5, TRAPPC12, SEC23A, SCGB3A1, MAPKBP1, SHROOM4, C5orf15, RWDD1,
CFL2, BLTP1, C6orf163, WNT4, MTERF3, RAB5B, CFAP410, TMEM132C, TMX4, CLK3, TMEM102, ZFP90, WDR41, KIDINS220, CASKIN1, PIEZO2, MRE11, RAB33B, TGFBR2, SPRTN, USP34, HEATR5A, MCAM, PSIP1, ZNF106,
BEST1, IFT43, PGM1, NEK3, CAPG, SNAPC5, LIMS1, POLR2M, NUBP1, SREBF2, JAK1, SCOC, ATP6V0E2, ZNF483, LOC101929469, PCNP, NUB1, TAS2R60, FUT9, GSDME, FASTKD1, KCNK5, PIK3IP1, PYGL, FAT1,
POGLUT1, OR7C2, EYA3, KRT14, APLN, OVOS2P, TBKBP1, KCNG2, KPNA7, ACP7, INKA1, ZNF780B, DIAPH1, WDR59, KLHL7, MAZ, SOS1, JAG2, C8G, RPL37, PLS1, TNFAIP8, OGG1, MNX1, FIRRM,
FAM114A2, B3GALNT2, LRRC75B, PTK6, NUP37, CASQ2, RGS17, EN1, NYAP1, EBNA1BP2, GPR180, S100A14, ALOXE3, KCNB2, KCNK18, TCP11X2, FKBP11, SALL1, RPL10, UBE3D, SLC9B2, RDM1, SEPTIN2, TXNRD1, PTOV1,
BRDT, RCAN3, GALM, ABCC12, MAGED1, EXOSC1, GGPS1, ESM1, RIMKLB, ATP6V1G3, KRABD3, PRKAR1A, DNASE1, PCDHGC4, ZNF235, ALKBH6, NAXE, EXOC2, SMARCAL1, WWOX, TNKS, UGT2A2, ZER1, SAMM50, LIF,
COL5A3, ARL4C, NBEAL2, CALR, DDX28, BCHE, GALNT12, PTGR2, CENPC, CLDN23, AMIGO2, IQCB1, IKBIP, FGFR1, HAT1, TTLL10, LATS1, MUC5B, EEA1, BRIX1, RARS1, POLR2J, FBXO5, FARSA, OR4B1,
RNF112, SCAMP1, UBE2U, ARL6IP1, HERC2

Low expression (272):
STMND1, NEMP1, TWF2, VPS16, TIPE1, ALG9, AP5M1, HOXA7, OR1L6, KDM8, LMO7, CNOT8, SMTNL2, EEFSEC, CIAO3, CCDC182, CINP, PIGW, CFB, SURF6, SPIC, MFSD2B, C11orf24, TEX22, MPG,
TIMM22, UQCRQ, SEC63, TRPM6, UGGT2, CYP3A5, HAO2, WDR36, MPZL2, CLDN6, CXCL17, PDC, NOP16, EGR4, C10orf62, SLC12A7, ANO2, DENND10, FANCE, C1QTNF9B, GMNC, NDST2, EXO5, CCNB1, IL34,
OR4C45, DDIAS, ARX, SLC35D4, ILF2, PPP1CA, REG3G, SHMT1, XKR8, ANXA13, CNMD, CTSK, SH3RF3, IL2RB, TNFAIP2, CD53, RNF40, ACVR1C, C6orf15, GEMIN4, BNIP2, RMND1, SPMIP5, UCHL5, PKD1L2,
LAIR1, CLEC4G, NARS2, SRPK3, FBXO8, SLC44A3, SGIP1, ZDHHC5, ACTRT3, PLPP2, GAS2L3, KRT8, MAP3K10, PKN2, CLDN18, WIPF1, SPRYD7, BCAT2, MNMIP1, TMEM185B, EIF4EBP3, ERN2, RMND5B, PRRX1, SLC25A32,
MGAT1, GASK1B, TEX44, TMEM114, THRB, NRROS, C2, TXNDC11, GOLPH3L, RPP40, KCNH6, ANKRD34A, RNF144B, NT5E, GBP7, ASB6, KNL1, USB1, BSPRY, CDC42EP5, MBL2, COL19A1, ARG1, TRIB3, CCNJ,
NUP155, NRARP, CASP7, GRHPR, TARM1, ZNF697, CCNH, PSMB8, ZC3H12B, CLBA1, SPTLC3, CIMAP1C, HGFAC, MOGAT2, TRAM2, IFT56, PIERCE2, ARPP21, ADM, GPX8, AP4M1, HDGFL2, UTP25, DPM3, MARCHF3,
ZNF623, SPRYD4, RNF185, TLR6, GNPAT, LAT2, SEH1L, COA8, NPBWR1, IL6R, DNASE2, CRACR2B, ELAVL1, FJX1, GALC, CARM1, PLIN4, MKLN1, MYPN, EXTL1, HSD3B7, ZNF416, C19orf25, OR2T1, RGCC,
RHOBTB2, DHFR, PEX11A, CSRNP2, NAA60, NAA16, KLHL3, SCNN1A, BCL2L2, DUOXA1, FTCD, CKAP2L, LRP4, ZXDC, SLC66A1, TAP2, LAG3, GLIPR2, STOM, ABL2, RNF167, MAGT1, CNGA1, TRPC7, ITM2B,
ISY1-RAB43, L3HYPDH, EBP, ALKBH8, TCL1A, SPMAP1, PGM2, UGT1A3, AP5B1, SSPN, TAF7L, HEATR1, FLI1, KLHL32, NEURL4, VPS4A, YAP1, NAA20, FOXH1, RAB27A, PLA2G3, TDRD3, SEC24C, ZDHHC6, RASSF7,
LPAR5, ANPEP, FGF8, RNPEPL1, NT5C, ITGAM, SEC16A, NPM3, TOR4A, TYW1, ZNF879, TGFB3, TAS2R40, SINHCAF, KIFAP3, CCS, PLPP7, NOC2L, OR2T6, PHOSPHO2, MAML3, GPR15, FXYD1, TBATA, C12orf60,
C9orf40, EHD2, PLEK2, ATAD2, RNF2, FBP2, AZIN1, PELI1, EFCAB7, MPZL3, TMEM248, LMBRD1, NRAS, COL22A1, APOC2, MB, FBXO6, HPS4, CBLC, C3orf52, IGFN1, SYPL2
